L5ET_114, allen brain
Homo sapiens, Human Reference Atlas ASCT+B tables

Located in: cerebral cortex
Organ: allen brain
References: Siletti, Kimberly et al. 2022. "Transcriptomic diversity of cell types across the adult human brain." bioRxiv. https://doi.org/10.1101/2022.10.12.511898; https://doi.org/10.1101/2022.10.12.511898

Gene markers (3):
LINC00326, RP11-370K2.1, CTB-57H20.1
